Organism: Mus musculus
Source: miEAA, miRTarBase mature

microRNAs (11):
- mmu-miR-1191b-3p
- mmu-miR-1224-5p
- mmu-miR-130a-3p
- mmu-miR-130b-3p
- mmu-miR-155-5p
- mmu-miR-301a-3p
- mmu-miR-301b-3p
- mmu-miR-3079-5p
- mmu-miR-34b-3p
- mmu-miR-466f-5p
- mmu-miR-7650-3p

microRNA set: Rhod
